# very-low-density lipoprotein particle receptor activity

Organism: Gallus gallus
Source: Gene Ontology annotations
Aspect: molecular function
Evidence codes: IEA electronic annotation

Combining with a very-low-density lipoprotein particle and delivering the very-low-density lipoprotein into the cell via endocytosis.

Genes annotated directly (1):
- LRP8 (LDL receptor related protein 8): enables, IEA

Identifier: GO:0030229
Synonyms: very-low-density lipoprotein receptor activity; VLDL receptor
Parent terms: is a lipoprotein particle receptor activity
